Organism: Homo sapiens
Source: Harmonizome dataset COSMIC Cell Line Gene Mutation Profiles
Set type: cell line
Association: gene-cell line associations by mutation of gene in cell line
Measurement: gene mutation by data aggregation

Genes (240):
ABCF3, ACY3, ADAMTSL1, ADD2, ADGRV1, AK5, ALDH2, ALDH4A1, AOC2, APH1B, APOB, APOL2, ARAF, ARC, ARID1A, ASZ1, ATAD3B, ATG9A, ATN1, ATP8B3, BARX1, BCR, BIRC6, BIRC7, BRD4,
CACNA1C, CALCOCO2, CALU, CAND1, CARD14, CARMIL2, CASC3, CASP8AP2, CCDC59, CEL, CERS4, CHD6, CHIT1, CHN2, CLCN2, CLPTM1, CLUH, COL5A2, COL6A5, CSMD3, CYP21A2, CYP51A1, DAB2, DHODH, DLGAP2,
DMXL1, DNAJB12, DOCK3, DQX1, DSC1, DSG1, DUSP13B, DYSF, EBF1, EPB41L4A, EPPK1, ERCC4, ESPL1, EXT1, FAM193A, FANCB, FASN, FBXL18, FBXL6, FGF3, FIP1L1, FLII, FLT1, FNIP2, FRAS1,
FREM1, FRG1, FRMPD1, GAK, GAS2L1, GAS2L2, GCN1, GDE1, GGN, GGT1, GGT7, GLI3, GLIS1, GNPAT, GPR146, GRIK4, GSAP, GTF3A, HASPIN, HCK, HFM1, HNRNPA2B1, HOOK1, HOXD8, HSPA4L,
IDH1, IGHMBP2, IL17RA, IL37, INPP5D, IQUB, IRF7, ITGA6, JAKMIP1, KCTD13, KCTD19, KIAA1549, KLF6, KNL1, KRT17, KRT83, KRTAP22-1, LILRA4, LRP5, LRRIQ1, LTF, MAG, MAGED2, MAMDC4, MAN1A1,
MAP1B, MAPT, MELTF, MET, MICAL3, MROH2B, MTREX, MUC12, MUC4, MUC5AC, MUC5B, MYBPC3, NAPA, NBPF14, NDUFV1, NOL8, NOS2, NUTM2G, NYAP2, OPRM1, OR2B3, OR4A16, OR5A2, OSBP2, OVOL1,
PAPLN, PCBD1, PCDHB14, PCK1, PCP2, PER1, PHB1, PITPNM1, PIWIL3, PLEC, POLK, POLR3D, PRSS2, PTCRA, PTGER4, PTP4A1, PTPRB, PTPRZ1, PUS3, QKI, RABEP1, RALGDS, RBM17, RBM26, RBMXL2,
RECQL4, REV3L, RGPD3, RGS22, RIC1, RNF182, ROCK2, RTEL1, SACS, SCYL1, SDAD1, SDK1, SENP2, SETX, SHISA2, SKP2, SLC35F2, SLC6A7, SNRNP70, SNX19, SNX33, SPATA31F1, SPTBN5, SQOR, SSR2,
SURF1, TAS2R4, TCP1, TET1, TEX2, TFR2, TG, TGM4, THSD7A, TLCD3B, TMOD3, TNFRSF11B, TNK1, TNRC18, TP53, TRIM17, TRIML2, TRPM6, TTLL6, TTN, UNK, USP26, UTP6, VAC14, VPS52,
WDR90, XRN2, YPEL3, ZBBX, ZBTB47, ZFHX4, ZFP41, ZNF382, ZNF45, ZNF534, ZNF608, ZNG1A, ZNRF3, ZRANB3, ZSCAN32

Set: CHSA0108
cell line derived from -666 (Catalogue of Somatic Mutations In Cancer)
